# Ulcer of esophagus

Organism: Homo sapiens
Source: DisGeNET, all sources
Class: Disease or Syndrome

Score 0.1 to 0.3 (6):
- DSP (desmoplakin)
- JUP (junction plakoglobin)
- MSR1 (macrophage scavenger receptor 1)
- PLA2G4A (phospholipase A2 group IVA)
- ASCC1 (activating signal cointegrator 1 complex subunit 1)
- CTHRC1 (collagen triple helix repeat containing 1)

Score below 0.1, mostly text-mined (7):
VEGFA FAS HGF HIF1A PTGER2 SPAG11B SPAG11A

UMLS: C0151970
